Organism: Homo sapiens
Source: miEAA, GO Annotations indirect mature

microRNAs (32):
- hsa-miR-508-5p
- hsa-miR-4793-3p
- hsa-miR-7703
- hsa-miR-3679-3p
- hsa-miR-6840-5p
- hsa-miR-3974
- hsa-miR-221-5p
- hsa-miR-6807-5p
- hsa-miR-3064-3p
- hsa-miR-4793-5p
- hsa-miR-3156-5p
- hsa-miR-6502-3p
- hsa-miR-4786-5p
- hsa-miR-8073
- hsa-miR-4715-3p
- hsa-miR-7161-3p
- hsa-miR-6716-3p
- hsa-miR-4683
- hsa-miR-4738-3p
- hsa-miR-766-3p
- hsa-miR-3938
- hsa-miR-6888-5p
- hsa-miR-4252
- hsa-miR-136-5p
- hsa-miR-6849-3p
- hsa-miR-6512-3p
- hsa-miR-433-5p
- hsa-miR-4794
- hsa-miR-4433a-3p
- hsa-miR-664a-5p
- hsa-miR-6720-5p
- hsa-miR-4768-3p

microRNA set: cyclic-GMP-AMP hydrolase activity (GO:0106177)
